Organism: Homo sapiens
Source: KEA3, PhosphoSitePlus 2021 library
Content: substrates from PhosphoSitePlus

Substrates (4):
- WAS (WASP actin nucleation promoting factor)
- STAT1 (signal transducer and activator of transcription 1)
- PKM (pyruvate kinase M1/2)
- MSH2 (mutS homolog 2)

Kinase: NPM/ALK
